phosphatidylinositol metabolic process
Mus musculus, Gene Ontology annotations

The chemical reactions and pathways involving phosphatidylinositol, any glycophospholipid in which a sn-glycerol 3-phosphate residue is esterified to the 1-hydroxyl group of 1D-myo-inositol.

Identifier: GO:0046488
Synonyms: phosphatidylinositol metabolism; phosphoinositide metabolic process; phosphoinositide metabolism; PtdIns metabolic process; PtdIns metabolism
Parent terms: is a glycerophospholipid metabolic process
Child terms with annotated genes: phosphatidylinositol biosynthetic process (15); phosphatidylinositol catabolic process (5); phosphatidylinositol acyl-chain remodeling (4); phosphatidylinositol dephosphorylation (30)
Aspect: biological process
Evidence codes: IBA biological aspect of ancestor; IC inferred by curator; IDA direct assay; IEA electronic annotation; IMP mutant phenotype; ISO sequence orthology; ISS sequence or structural similarity; TAS traceable author statement

Genes annotated directly (25):
- Inpp5e (inositol polyphosphate-5-phosphatase E): acts upstream of or within, IDA PMID:10806194; IMP PMID:28154160
- Mtmr2 (myotubularin related protein 2): acts upstream of or within, IMP (occurs in fibroblast) PMID:22028665; IMP (occurs in Schwann cell) PMID:22028665
- Ptpmt1 (protein tyrosine phosphatase, mitochondrial 1): acts upstream of or within, IC PMID:15247229
- Pip5k1c (phosphatidylinositol-4-phosphate 5-kinase, type 1 gamma): acts upstream of or within, IDA PMID:14741049; IDA PMID:9535851 | involved in, IEA
- Plcd4 (phospholipase C, delta 4): acts upstream of or within, TAS PMID:11340203
- Pla2g3 (phospholipase A2, group III): involved in, ISS; IEA; ISO
- Galr2 (galanin receptor 2): involved in, ISO; IEA
- Pip4k2b (phosphatidylinositol-5-phosphate 4-kinase, type II, beta): acts upstream of or within, IDA PMID:9038203 | involved in, IEA
- Plcb2 (phospholipase C, beta 2): involved in, ISS; IBA; IEA; ISO
- Pitpnc1 (phosphatidylinositol transfer protein, cytoplasmic 1): acts upstream of or within, ISO
- Plcb1 (phospholipase C, beta 1): involved in, ISS; IBA; IEA; ISO
- Synj1 (synaptojanin 1): acts upstream of or within, IMP PMID:10535736; TAS PMID:10773674 | involved in, ISS; ISO; IEA
- Plcg1 (phospholipase C, gamma 1): involved in, ISS; IBA; ISO
- Pik3r5 (phosphoinositide-3-kinase regulatory subunit 5): involved in, ISO; IEA
- Plcb3 (phospholipase C, beta 3): involved in, ISS; IBA; IEA; ISO
- Plcd1 (phospholipase C, delta 1): involved in, ISS; IEA; ISO
- Plch2 (phospholipase C, eta 2): acts upstream of or within, IDA (occurs in brain) PMID:15899900 | involved in, IBA; IEA; ISO
- Agap2 (ArfGAP with GTPase domain, ankyrin repeat and PH domain 2): involved in, ISO; IEA
- Synj2 (synaptojanin 2): involved in, ISS; ISO
- Mboat7 (membrane bound O-acyltransferase domain containing 7): acts upstream of or within, IMP PMID:23472195
- Pip5k1a (phosphatidylinositol-4-phosphate 5-kinase, type 1 alpha): acts upstream of or within, IDA PMID:8798574 | involved in, IEA
- Fig4 (FIG4 phosphoinositide 5-phosphatase): acts upstream of or within, IMP (occurs in fibroblast) PMID:17572665; IMP (occurs in fibroblast) PMID:22028665
- Ip6k3 (inositol hexaphosphate kinase 3): involved in, IEA; ISO
- Pip5k1b (phosphatidylinositol-4-phosphate 5-kinase, type 1 beta): acts upstream of or within, IDA PMID:8798574 | involved in, IEA
- Pik3r1 (phosphoinositide-3-kinase regulatory subunit 1): involved in, ISO

Genes annotated directly: involved in, IEA (7):
- Pikfyve (phosphoinositide kinase, FYVE type zinc finger containing)
- Pip4k2a (phosphatidylinositol-5-phosphate 4-kinase, type II, alpha)
- Pip4k2c (phosphatidylinositol-5-phosphate 4-kinase, type II, gamma)
- Ipmk (inositol polyphosphate multikinase)
- Pip5kl1 (phosphatidylinositol-4-phosphate 5-kinase-like 1)
- Ip6k2 (inositol hexaphosphate kinase 2)
- Ddhd1 (DDHD domain containing 1)

Genes annotated directly: involved in, IBA (5):
- Plcg2 (phospholipase C, gamma 2)
- Plch1 (phospholipase C, eta 1)
- Plcl1 (phospholipase C-like 1)
- Plcl2 (phospholipase C-like 2)
- Plce1 (phospholipase C, epsilon 1)

Further genes annotated to more specific terms (34):
Agpat5, Bpnt1, Bpnt2, Cdipt, Cds1, Dgke, Impa1, Impa2, Inpp1, Inpp4b, Inpp5a, Inpp5b, Inpp5d, Inpp5f, Inpp5j, Inpp5k, Inppl1, Lclat1, Lpgat1, Mtm1, Mtmr1, Mtmr3, Mtmr4, Mtmr6, Mtmr7,
Mtmr9, Ocrl, Pi4k2a, Pip4p1, Pip4p2, Pten, Sacm1l, Sh3yl1, Vac14
